Organism: Mus musculus
Source: TFLink, small- and large-scale evidence

Targets (12):
- Gm11168
- Ank1 (ankyrin 1, erythroid)
- Gm10718
- Gm10722
- Gm10719
- Padi6 (peptidyl arginine deiminase, type VI)
- Gm10717
- Gm10715
- Gm21738
- Gm10720
- Izumo1 (izumo sperm-egg fusion 1)
- Med16 (mediator complex subunit 16)

Transcription factor: Tnni2 (troponin I, skeletal, fast 2)
